Organism: Homo sapiens
Source: DisGeNET, all sources
Class: Disease or Syndrome

Score 0.3 or more (1):
IDUA

Score 0.1 to 0.3 (24):
IDS, ARSB, AGA, FGFR1, FUCA1, GNS, GUSB, KRAS, MAN2B1, NAGLU, NEU1, CTSA, RPS27, SGSH, TTK, GNE, SLC26A1, RINT1, VPS33A, GNPTAB, GNPTG, HGSNAT, MPEG1, SUMF1

Score below 0.1, mostly text-mined (11):
- GLB1 (galactosidase beta 1)
- AFP (alpha fetoprotein)
- CAT (catalase)
- FUT1 (fucosyltransferase 1 (H blood group))
- NBN (nibrin)
- NME1 (NME/NM23 nucleoside diphosphate kinase 1)
- PHEX (phosphate regulating endopeptidase X-linked)
- PHKG2 (phosphorylase kinase catalytic subunit gamma 2)
- TBX1 (T-box transcription factor 1)
- NSUN2 (NOP2/Sun RNA methyltransferase 2)
- ORI6

Disease: Pfaundler-Hurler Syndrome
UMLS: C0086795
